Organism: Xenopus tropicalis
Source: Gene Ontology annotations
Aspect: cellular component
Evidence codes: IEA electronic annotation

Genes annotated directly (2):
- lama5 (laminin subunit alpha 5): part of, IEA
- lamb4 (laminin subunit beta 4): part of, IEA

GO term: laminin-511 trimer
A laminin complex composed of alpha5, beta1 and gamma1 polypeptide chains.
Identifier: GO:0043259
Synonyms: laminin-10 complex; laminin-511 complex
Parent terms: is a laminin trimer
